diltiazem
Homo sapiens, DSigDB

Evidence: approved drug, ChEMBL activity

Targets (5):
- CYP1A2 (cytochrome P450 family 1 subfamily A member 2)
- CYP2C19 (cytochrome P450 family 2 subfamily C member 19)
- CYP2C9 (cytochrome P450 family 2 subfamily C member 9)
- CYP2D6 (cytochrome P450 family 2 subfamily D member 6 (gene/pseudogene))
- CYP3A4 (cytochrome P450 family 3 subfamily A member 4): Potency 3981.1 nM; AC50 3981.07 nM
